Organism: Homo sapiens
Source: miEAA, GO Annotations indirect mature

microRNAs (14):
hsa-miR-3119, hsa-miR-3183, hsa-miR-3679-3p, hsa-miR-4446-5p, hsa-miR-4723-3p, hsa-miR-6769b-3p, hsa-miR-6795-3p, hsa-miR-6817-3p, hsa-miR-6826-3p, hsa-miR-6873-3p, hsa-miR-6887-3p, hsa-miR-6892-3p, hsa-miR-7-5p, hsa-miR-7110-3p

microRNA set: titin Z domain binding (GO:0070080)
